# Adenomas multiple colorectal

Organism: Homo sapiens
Source: miEAA, MNDR precursor

microRNAs (4):
- hsa-mir-135b
- hsa-mir-143
- hsa-mir-145
- hsa-mir-342
